Organism: Homo sapiens
Source: Harmonizome dataset DisGeNET Gene-Disease Associations
Set type: disease
Association: gene-disease associations curated from genetic association studies
Measurement: genetic association by data aggregation from genome-wide association and other genetic association studies

Genes (11):
AIF1, ICOS, IL6, MMP2, MMP9, MPO, MT-CO2, PGF, PRTN3, PTGS2, SERPING1

Gene list: Vasculitic Neuropathy
Link: https://www.disgenet.org/browser/0/1/0/C1960443
